Organism: Homo sapiens
Source: Harmonizome dataset GEO Signatures of Differentially Expressed Genes for Diseases
Set type: disease perturbation
Association: gene-disease associations by differential expression of gene following disease perturbation
Measurement: gene expression by microarray

Increased expression (300):
TCOF1, ACTR1B, BMP1, VPS72, TSPO2, ATP5MF, RING1, TNFAIP1, BAAT, GATA2, CPNE6, ZBTB25, LIN37, STK11, FGR, KRTAP5-9, NDUFAF3, ZNF274, SYNPO, TBC1D22A, STAT5A, NIPAL3, ATP6V0E2, DHX38, THRA,
KCNN1, MADD, LILRA1, MMP25, ATP1A4, TAF6, MAEA, DELE1, PDHA2, HSF1, ALAS1, ST3GAL1, SLC3A2, TPGS2, M6PR, FABP7, SH3BP5, ELF4, COX10, DHPS, INHBC, MSH3, SLC61A1, PSKH1, FGL1,
BCR, PRKD2, ARIH2, OMG, SMARCA4, GAS1, RPS20, MBOAT7, AMBP, PIM1, UBE2L3, CDH6, OPRK1, ERV9-1, B4GALT3, GAA, CDK2AP2, ZNF710, SRRT, KCNV2, POLR2D, CACNA1D, EPO, ATP7B, SDS,
KRT9, KLHL25, MRNIP, TPMT, FUT4, RPP38, GTF3C1, UNC5B, FAM131A, CDR2L, ASIC3, KCNJ8, FLT3LG, RABL3, ASPHD1, ZFPL1, CHGB, DUSP9, NRGN, DDIT3, ADA, LMTK1, CTRL, RAB11FIP5, FASLG,
SLC38A3, ITIH1, DOLK, ZZEF1, NUP210, SIX6, TPT1, PSMD9, GPR161, RWDD2A, GSTM3, TNNC1, ANKS1A, ARHGEF17, WAS, TTLL4, TCTA, CSPG4, MYL3, SZT2, ADCY1, TNPO3, TMOD1, ADORA2A, MANBA,
MYCN, GLYAT, ZBTB43, CDK5, AP3M2, FIG4, P2RY10, DHX30, IFT54, GRINA, TAF11, RPS25, ADH7, CNTN2, FOSL2, PCYT1B, PAK4, LPCAT3, IGF1R, PRKAR1B, ABCF1, CAMK1G, SRPX, KCNA1, ZNRF4,
RNF40, RARB, NAGA, TRMT1, B3GALT5, IGF2R, RBP3, TNFRSF10B, HNRNPF, KHNYN, NLE1, MORC2, GGA3, PLPP2, CNP, CCNF, ZKSCAN1, SQSTM1, PCDH9, GTF2F1, INSL3, EHD1, NLGN4Y, VAMP1, LILRA3,
MPO, B3GALT4, EIF3J, PDCD1, OIP5, KIAA0930, APOC1, PLG, CYP2D6, RGS9, IFRD2, HTR7, AANAT, CUX1, PGAP2, ZNF185, PPIF, HDAC3, ADPRH, GP1BA, GNRH2, CDC25A, RANGAP1, CASP2, NUP62,
STAT4, ONECUT2, S100A1, NDUFAF1, KPLCE, INSM1, ARHGAP1, DTNA, PDE10A, HFE, CFHR3, PRPF19, GK2, CD6, SCN5A, HSPA6, TTLL3, KPNA6, PLA2G4C, JPH3, CRK, ADRB1, ALX1, H3C11, PSMD5,
PRIM1, HMGA2, SERPINA3, ZNF646, GREM1, SLC25A12, S100A2, GCAT, PROC, TBKBP1, ZFTRAF1, ILK, FCN1, LRIT1, PHLDA1, SHH, NTSR2, INTS9, LDB3, SLC28A1, PISD, KRT76, CELF3, IQSEC1, SYT2,
STK17A, SNX17, ZNF674, MBD1, ICOSLG, SLC10A3, MCC, SEMA4F, FOXN1, KCNH2, RPS27, ZMYM3, GIT2, ASMT, SMG7-AS1, RBM15B, FLT1, PNMT, ODF1, KYNU, PEX14, ARID1A, KCNQ3, RBCK1, SDHA,
CDK12, SFTPC, RASSF9, DOK1, MAML3, SCD, GNLY, TAGLN3, CYTH1, SLCO2A1, APLP1, APLNR, LOC1720, NOAZFP, TBC1D1, NBPF10, GPR3, BCL2, ELOC, OVOL3, TPD52L2, CRH, SPN, FBP2, BBOX1

Decreased expression (300):
RPRD2 RAB5B BRAP ABCA6 ERP44 MAPK14 SLC8A2 AP2B1 GSK3B QTGAL EML2 MPHOSPH9 SF1 KPNA3 KRT85 WDR73 ZFR ZNF124 HRH1 RHOA STX10 LPAR2 PHIP OGG1 TIMM17B
RAB11B CDK6 H2AC16 PTGDR2 PICK1 SPRR2D MPDU1 NRAS HSPA4 ATAD2B COL4A6 MAX ZMYND8 DDX17 TBC1D5 ZBTB22 TNFSF12 HUWE1 SLIT2 PRRC1 ARHGEF11 ACD NKTR IGF1 MAP2K5
DYRK2 SPRR2C CBLB ATXN7L3B TRAIP BIK NRF1 ALPP ULK2 EDDM3A TCF20 CDK5R2 HGS ZNF391 SNTB2 NFKB2 DHRS1 KDM4B CRTC1 GRM4 PTOV1-AS1 PFDN6 CLN3 MELTF DDX52
SLF2 IZUMO4 SCN4A SCTR HAVCR1 ARB2A GATA3 ABCB6 CCDC88C MIR124-1HG WRN CCNT1 DMWD NPTN RAC1 FAM107A NHERF2 ACIN1 SSPN TRIP13 NSFL1C TRIM66 SYT17 LPAR1 TARBP2
SETDB1 ARF6 TNFRSF14 CAMK2B NFYC CCIN AHNAK SMARCE1 FKBP1A MARK2 TMX4 CYP27B1 TMEM268 IGSF3 CPA1 HCG26 SPATA2L CROCC PDE6G INPP4A PTPN21 IL4 BAZ1B NEUROD2 SNX13
STARD5 DRD5 JRK ZNF711 SYT5 MARF1 RUNX1 GNA13 FOLR1 PTMA RABGGTA ARAF CBY1 HCG9 NCAPH MAPK1 CHRNA1 MSL1 KIFC1 NUTF2 FADS1 GUSB SFPQ CDC40 RPS6KB1
VASH1 ART1 GAS8-AS1 EXT1 GBX1 EFNB1 PRPH2 OSTF1 COL6A1 RPS10 DHH ATP2B4 NR3C1 NUAK1 PTP4A2 RASSF7 SMAP1 BLMH RAE1 ZNF230 TF GLI1 P2RY1 TBC1D2B SIM1
EXOG MOG PPT2 CTIF PDGFRA ARL2BP PLCD1 CLCN4 ZNF500 HNRNPU SPOUT1 PON3 DGCR6L EDC4 PTPN1 ACACA CTNND1 PRG2 DISC1 SEL1L GUCA1B AGER COPS6 MAU2 SIPA1L3
CCDC6 ERC2 PABPN1 KEL PIAS2 TNFRSF10D XRCC6 BAZ2A SMARCD2 SEPHS1 GABRA2 TK2 TCL1B AMPD2 MYOM1 AKAP8 EDNRA MFHAS1 IDS CHRNA4 PDE6A DGUOK SH3PXD2A CHRNA2 PCNX2
TMSB4X AP4M1 RAP2A FOSL1 HDAC6 PKD2 CST2 GPR50 CASK MDC1 DLEC1 CSF2RA TRIM9 MUTYH COX20 C17orf75 B4GALT2 SIGLEC7 CLCN6 BRPF1 PRKN DDAH2 VPS8 SNX19 CDK16
GLUD2 HCG4B PART1 ADORA3 FOLR2 RBFOX2 KLF5 PRKD3 ZNF200 CLSTN3 NFYA FBLN1 DDB2 LMNB1 SRR CAPZA2 PAK2 ETS1 MXRA8 ITSN2 TRIM23 AGGF1 TEC SGSM3 CD72
DLX2 DNASE1L1 ARID4A BICDL1 FCER1A TAF5 LCAT DNAJC3 CANX SERPINF2 TRIO BTG1 RAB27A SGPL1 CASP9 CAMSAP1 CNR2 AOC2 RUFY3 PLCH1 ZBTB7A MYB KCNJ5 DCT KLF1

Set: Crohn's disease_Intestine - Large Intestine - Colon (MMHCC)_GSE6731
Study: GSE6731
Link: http://www.ncbi.nlm.nih.gov/geo/query/acc.cgi?acc=GSE6731
